transient myeloproliferative syndrome
Drosophila melanogaster, Alliance of Genome Resources disease annotations

A myeloproliferative neoplasm characterized by leukocytosis in newborns with Down syndrome.

Identifier: DOID:0060888
Synonyms: MST; TAM; transient abnormal myelopoiesis; transient leukemia; transient leukemia of Down syndrome; transient myeloproliferative disease
Parent terms: is a Down syndrome; is a myeloproliferative neoplasm; is a Leukemoid Reaction
Evidence codes: IEA electronic annotation

Associated genes (2):
- GATAd (GATAd): implicated via orthology, IEA based on GATA1 (Hsa)
- srp (serpent): implicated via orthology, IEA based on GATA1 (Hsa)
